Inherited Thyroxine-Binding Globulin Deficiency
Rattus norvegicus, Rat Genome Database disease ontology annotations

Identifier: DOID:9001797
Synonyms: Tbg Deficiency
Parent terms: is a thyroid gland disease; is a Thyroxine-Binding Globulin Deficiency
Evidence codes: ISO sequence orthology

Genes annotated directly (1):
- Serpina7 (serpin family A member 7): ISO from ClinVar PMID:25741868
